Lung_Turney04_12genes
Homo sapiens, GeneSigDB

Table 1. Genes over-expressed in DMS-79 cells compared to SCLC lines that do not produce ACTH

Tissue: Lung
Study organism: Human
Platform: Custom cDNA Array
Source paper: PMID 15149732, table11

Genes (9):
TBX3, MAL, BEX1, CRABP2, NKX2-1, PCP4, MEST, MUC1, BEX3
